Organism: Homo sapiens
Source: Enrichr library CellMarker Augmented 2021
Set type: marker genes of a cell type
Resource: http://biocc.hrbmu.edu.cn/CellMarker/

Genes (99):
SLAMF6, GRAP2, TRAV14DV4, CD3G, TRAV12-3, GPR171, CD8B, GZMA, TRAV9-2, GIMAP5, KLRB1, P2RY10, TRBV6-1, TRBV6-5, LCK, NCR3, CTLA4, NKG7, GIMAP1, TRBV5-1, GIMAP4, SH2D1A, TRDV1, CD28, TRAV4,
TRAV21, SCML4, TRAV8-3, GPR174, ZAP70, TRBC1, TRBV7-2, FASLG, TRAV13-2, TRAV26-1, TIGIT, CTSW, SLA2, TRDC, CD5, CD6, TRBV2, KLRK1, ICOS, TRBV6-2, CD40LG, TRBC2, TRAV17, TRAV8-6, CD247,
TRGC2, GNLY, TNFSF8, GZMB, TRBV27, TRBV9, SIRPG, TRAC, THEMIS, PRF1, GIMAP7, IL18RAP, CD96, ZNF831, TRAV29DV5, TRGV10, CST7, TRBV19, TRBV4-1, GZMH, ITK, TRBV7-8, TRAV19, TRAV13-1, IL2RG,
JAML, ZNF683, PYHIN1, TRAT1, GBP5, GZMK, NLRC3, CD2, TRAV12-2, GZMM, TRAV12-1, TBX21, CD8A, TRAF3IP3, CD3D, TRBV29-1, TRAV8-4, TRAV8-2, TRBV3-1, UBASH3A, TRBV5-4, CD3E, TRBV20-1, TRBV7-9

Gene set: T cell:Placenta
